Organism: Homo sapiens
Source: DGIdb

Targets (4):
- CLK4 (CDC like kinase 4): inhibitor; GuideToPharmacology
- MKNK1 (MAPK interacting serine/threonine kinase 1): inhibitor; ChEMBL, GuideToPharmacology, TTD
- MKNK2 (MAPK interacting serine/threonine kinase 2): inhibitor; ChEMBL, GuideToPharmacology, TTD
- STK17A (serine/threonine kinase 17a): inhibitor; GuideToPharmacology

Compound: TOMIVOSERTIB
